microRNA set: ANO7
Species: Homo sapiens
Database: miEAA, miRTarBase mature

microRNAs (19):
hsa-miR-1343-3p, hsa-miR-150-5p, hsa-miR-186-3p, hsa-miR-1976, hsa-miR-4722-3p, hsa-miR-5089-5p, hsa-miR-5193, hsa-miR-619-5p, hsa-miR-6506-5p, hsa-miR-6507-3p, hsa-miR-660-3p, hsa-miR-6727-3p, hsa-miR-6742-3p, hsa-miR-6747-3p, hsa-miR-6778-3p, hsa-miR-6783-3p, hsa-miR-6838-3p, hsa-miR-6852-5p, hsa-miR-939-3p
